# capsid

Organism: Homo sapiens
Source: Harmonizome dataset GeneRIF Biological Term Annotations
Set type: biological term
Association: gene-biological term associations from literature-supported statements describing functions of genes
Measurement: association by literature curation

Genes (57):
ABCE1, ANXA2, CASP3, CASP6, CD55, CDKN2A, CGAS, COPS5, CPSF6, DAXX, DDX56, DDX6, DEFA1, DEFA5, DGAT1, DST, FHIT, HLA-B, HNRNPH1, HSP90AA1, HSPA8, IL1A, IL1B, IPO5, ITGAV,
ITGB5, KARS1, KIF5B, LMNA, MAPK1, MDM2, MKI67, MKRN1, MX1, MX2, NPM1, NUCLEOLIN, NUP153, NUP214, PABPC1, PDZD8, PIK3CA, PIN1, PPIA, PSIP1, RAB7B, RAB9A, RANBP2, S100A10, SELPLG,
SET, SGTA, SP1, TNF, TNPO1, TNPO3, TRIM5
